Organism: Rattus norvegicus
Source: miEAA, miRWalk GO mature

microRNAs (3):
- rno-miR-322-5p
- rno-miR-15a-5p
- rno-miR-16-5p

microRNA set: GO0060749 mammary gland alveolus development
